Gene-disease associations from all sources, text mining included, DisGeNET
Organism: Homo sapiens

Fetal anencephaly: AURKB
Fetal cardiomyopathy: NF1
Fetal descent: IMPACT
Fetal dilated cardiomyopathy: RRAGC
Fetal heart failure: VEGFD
Fetal hydrops (in perinatal or congenital neuromuscular forms): GBE1
Fetal hydrops (in some patients): CBL
Fetal malnutrition without mention of light-for-dates: GIP, LEP, GAL
Fetal megacystis: FOXF1, MYLK, LMOD1, ACTA2, ACTG2
Fetal microcephaly: PAX6
Fetal rhabdomyoma: PTCH1, EZH2, SUFU
Fetal thrombotic vasculopathy: GATA1
Fetus Small for Gestational Age: MNX1, IGF2, NOTCH1, TFAM
Fetus affected by placental transfer of anticonvulsant: MTHFR
Fetus or newborn affected by alcohol transmitted via placenta or breast milk: VIP, ADNP
Fever with chills: CRP, IL2
Few cafe-au-lait spots: RBBP8, USP7, EFL1
Fibrillary glomerulonephritis: DNAJB9, FN1
Fibrin thrombus: MMP9, SERPINF1, PLG, SERPINF2
Fibrinogen dusart phenotype: FGA
Fibrinolytic Defect: SERPINE1
Fibrinolytic disorder: PLG, C20orf181
Fibroadenosis: CCND1, FHIT, PTPRG
Fibroblastic osteosarcoma: TP53
Fibrocartilaginous Dysplasia of Bone: FOS, TRIM37
Fibrochondrogenesis: COL11A1, COL11A2, SLC35D1
Fibrocystic Dysplasia of Bone: FOS, TRIM37
Fibroepithelioma of Pinkus: KRT20, AR, BAAT, WT2, C17orf97
Fibrolipoma: NF1
Fibroma of tendon sheath: MYH9, USP6
Fibromatosis colli: BCL2, CHD3, ELN, TGFB1, ASPN
Fibromatosis, Abdominal: APC, CTNNB1
Fibromatosis, Gingival, Type 1: SOS1, REST
Fibromatosis, Plantar: WWP2
Fibromatosis-like metaplastic carcinoma: EGFR
Fibronectin measurement: FN1
Fibropolycystic disease of liver: IL1B, PKHD1
Fibrosarcoma metastatic: PCLAF
Fibrosclerosis of breast: TGFB1
Fibrosing adenosis: CSF1R, ERBB2, TP53, IFT88
